CNMD (Homo sapiens): relations recorded in MSigDB transcription factor motif sets

CNMD has its expression controlled by ALX1; FOXJ1; GATA1; LEF1; MAZ; MEF2A; PDX1; POU2F1; POU6F1; TRAF4.